Organism: Drosophila melanogaster
Source: Alliance of Genome Resources curated wild-type expression

Genes expressed here (1):
- fru (fruitless): (adult stage, in situ reporter) PMID:38295797; (adult stage, in situ reporter) PMID:24440391; 1 more

Structure: adult fruitless vPR6 (male) neuron
Adult male fruitless neuron that is derived from hemilineage 12A and has a ventrolateral cell body, between the first and second thoracic neuromeres (Yu et al., 2010; Shirangi et al., 2016). It has bilateral arborization in the dorsal mesothoracic neuromere (Yu et al., 2010; Shirangi et al., 2016). It plays a role in male courtship song (Shirangi et al., 2016).
Identifier: FBbt:00110860
Synonyms: male vPR6 neuron
Parent terms: is a NB6-1 lineage neuron; is a Notch ON hemilineage neuron; is a adult fruitless vPR6 neuron; part of male organism
